hepoxilin-epoxide hydrolase activity
Rattus norvegicus, Gene Ontology annotations

Catalysis of the reaction: (5Z,9E,14Z)-(8x,11R,12S)-11,12-epoxy-8-hydroxyicosa-5,9,14-trienoate + H2O = (5Z,9E,14Z)-(8x,11x,12S)-8,11,12-trihydroxyicosa-5,9,14-trienoate.

Identifier: GO:0047977
Parent terms: is a epoxide hydrolase activity
Aspect: molecular function
Evidence codes: IDA direct assay

Genes annotated directly (1):
- Alox15 (arachidonate 15-lipoxygenase): enables, IDA PMID:15123652
